Gene set: MP_ANOSMIA
Species: Mus musculus
Database: MSigDB 2026.2.Mm, Mammalian Phenotype Ontology
Description: loss of the sense of smell
Exact source: MP:0004512

Members (7):
Ubr3, Cep290, Bbs2, Adcy3, Scn9a, Mkks, Cnga2
